abnormal myocardium compact layer morphology
Mus musculus (genes given as human orthologs), Harmonizome dataset MPO Gene-Phenotype Associations

any structural anomaly of the outer, dense layer of the myocardium uniting the epicardium and myocardium (Mammalian Phenotype Ontology, MP_0004056)

Link: http://www.informatics.jax.org/searches/Phat.cgi?id=MP:0004056
Set type: phenotype
Association: gene-phenotype associations from phenotyping studies of knockout mice
Measurement: association by various assays depending on phenotype

Genes (47):
- NODAL (nodal growth differentiation factor)
- BMPR2 (bone morphogenetic protein receptor type 2)
- GJA1 (gap junction protein alpha 1)
- EP300 (EP300 lysine acetyltransferase)
- LRP2 (LDL receptor related protein 2)
- FES (FES proto-oncogene, tyrosine kinase)
- FOXP1 (forkhead box P1)
- HHEX (hematopoietically expressed homeobox)
- CREBBP (CREB binding lysine acetyltransferase)
- NIPBL (NIPBL cohesin loading factor)
- PDPN (podoplanin)
- PTPN11 (protein tyrosine phosphatase non-receptor type 11)
- ZFPM2 (zinc finger protein, FOG family member 2)
- NFAT5 (nuclear factor of activated T cells 5)
- XIRP2 (xin actin binding repeat containing 2)
- ABL1 (ABL proto-oncogene 1, non-receptor tyrosine kinase)
- VCAM1 (vascular cell adhesion molecule 1)
- GRK2 (G protein-coupled receptor kinase 2)
- CALR (calreticulin)
- RBP4 (retinol binding protein 4)
- RXRA (retinoid X receptor alpha)
- FLRT2 (fibronectin leucine rich transmembrane protein 2)
- HDAC2 (histone deacetylase 2)
- MAP3K7 (mitogen-activated protein kinase kinase kinase 7)
- MED1 (mediator complex subunit 1)
- NPRL3 (NPR3 like, GATOR1 complex subunit)
- HSPG2 (heparan sulfate proteoglycan 2)
- TBX18 (T-box transcription factor 18)
- JMJD6 (jumonji domain containing 6, arginine demethylase and lysine hydroxylase)
- MYL2 (myosin light chain 2)
- GATA4 (GATA binding protein 4)
- MYCN (MYCN proto-oncogene, bHLH transcription factor)
- CALCRL (calcitonin receptor like receptor)
- RB1CC1 (RB1 inducible coiled-coil 1)
- NCOA6 (nuclear receptor coactivator 6)
- VEGFA (vascular endothelial growth factor A)
- ARID3A (AT-rich interaction domain 3A)
- HOPX (HOP homeobox)
- ATP2A2 (ATPase sarcoplasmic/endoplasmic reticulum Ca2+ transporting 2)
- YWHAE (tyrosine 3-monooxygenase/tryptophan 5-monooxygenase activation protein epsilon)
- SPTAN1 (spectrin alpha, non-erythrocytic 1)
- MYH10 (myosin heavy chain 10)
- EGLN1 (egl-9 family hypoxia inducible factor 1)
- MAPK11 (mitogen-activated protein kinase 11)
- PPARG (peroxisome proliferator activated receptor gamma)
- JARID2 (jumonji and AT-rich interaction domain containing 2)
- HEXIM1 (HEXIM P-TEFb complex subunit 1)
